NONMMUG009489
Mus musculus, miEAA, NPInter mature

microRNAs (2):
- mmu-miR-7a-5p
- mmu-miR-7b-5p
